altered tumor pathology
Mus musculus (genes given as human orthologs), Harmonizome dataset MPO Gene-Phenotype Associations

any changes associated with the chemistry, immunohistology, cellular alterations or environmental interactions of tumors compared to the expected state (Mammalian Phenotype Ontology, MP_0010639)

Link: http://www.informatics.jax.org/searches/Phat.cgi?id=MP:0010639
Set type: phenotype
Association: gene-phenotype associations from phenotyping studies of knockout mice
Measurement: association by various assays depending on phenotype

Genes (127):
- SPARC (secreted protein acidic and cysteine rich)
- GPR68 (G protein-coupled receptor 68)
- ANXA1 (annexin A1)
- NRP1 (neuropilin 1)
- KRAS (KRas proto-oncogene, GTPase)
- IFNB1 (interferon beta 1)
- JAM3 (junctional adhesion molecule 3)
- EPHA2 (EPH receptor A2)
- PLCL1 (phospholipase C like 1 (inactive))
- IFNG (interferon gamma)
- IL5 (interleukin 5)
- B3GNT6 (UDP-GlcNAc:betaGal beta-1,3-N-acetylglucosaminyltransferase 6)
- HTATIP2 (HIV-1 Tat interactive protein 2)
- APOBEC3B (apolipoprotein B mRNA editing enzyme catalytic subunit 3B)
- ARL6IP5 (ARF like GTPase 6 interacting protein 5)
- PGF (placental growth factor)
- MMP2 (matrix metallopeptidase 2)
- CCM2L (CCM2 like scaffold protein)
- HCST (hematopoietic cell signal transducer)
- MAP3K8 (mitogen-activated protein kinase kinase kinase 8)
- PRDX1 (peroxiredoxin 1)
- VEGFD (vascular endothelial growth factor D)
- RRAS (RAS related)
- A4GNT (alpha-1,4-N-acetylglucosaminyltransferase)
- PTGER2 (prostaglandin E receptor 2)
- MMP1 (matrix metallopeptidase 1)
- CD44 (CD44 molecule (IN blood group))
- H19 (H19 imprinted maternally expressed transcript)
- MGAT5 (alpha-1,6-mannosylglycoprotein 6-beta-N-acetylglucosaminyltransferase)
- H2AX (H2A.X variant histone)
- MSI2 (musashi RNA binding protein 2)
- IL1A (interleukin 1 alpha)
- FASLG (Fas ligand)
- PLK3 (polo like kinase 3)
- PLAU (plasminogen activator, urokinase)
- ITGAL (integrin subunit alpha L)
- GZMA (granzyme A)
- CYBB (cytochrome b-245 beta chain)
- ETS2 (ETS proto-oncogene 2, transcription factor)
- AR (androgen receptor)
- FBLN5 (fibulin 5)
- PDCD1 (programmed cell death 1)
- PTEN (phosphatase and tensin homolog)
- IL22RA2 (interleukin 22 receptor subunit alpha 2)
- STAB2 (stabilin 2)
- STAT1 (signal transducer and activator of transcription 1)
- CDKN2A (cyclin dependent kinase inhibitor 2A)
- ADAMTS12 (ADAM metallopeptidase with thrombospondin type 1 motif 12)
- SMAD3 (SMAD family member 3)
- BRAF (B-Raf proto-oncogene, serine/threonine kinase)
- CCR2 (C-C motif chemokine receptor 2)
- CD248 (CD248 molecule)
- CST3 (cystatin C)
- RALGDS (ral guanine nucleotide dissociation stimulator)
- PDCD1LG2 (programmed cell death 1 ligand 2)
- FUT7 (fucosyltransferase 7)
- ACE (angiotensin I converting enzyme)
- CXCL16 (C-X-C motif chemokine ligand 16)
- PTGER1 (prostaglandin E receptor 1)
- ICAM1 (intercellular adhesion molecule 1)
- TRIM27 (tripartite motif containing 27)
- PRF1 (perforin 1)
- GZMB (granzyme B)
- ARHGEF4 (Rho guanine nucleotide exchange factor 4)
- KIT (KIT proto-oncogene, receptor tyrosine kinase)
- MMP9 (matrix metallopeptidase 9)
- SF1 (splicing factor 1)
- ANTXR1 (ANTXR cell adhesion molecule 1)
- CDKN1A (cyclin dependent kinase inhibitor 1A)
- TNFSF10 (TNF superfamily member 10)
- ITGB3 (integrin subunit beta 3)
- E2F1 (E2F transcription factor 1)
- IL12RB2 (interleukin 12 receptor subunit beta 2)
- STARD13 (StAR related lipid transfer domain containing 13)
- RNF19B (ring finger protein 19B)
- KLF10 (KLF transcription factor 10)
- CD226 (CD226 molecule)
- APC (APC regulator of Wnt signaling pathway)
- IFNGR1 (interferon gamma receptor 1)
- MSMB (microseminoprotein beta)
- LEPR (leptin receptor)
- SELL (selectin L)
- ID1 (inhibitor of DNA binding 1)
- PTP4A3 (protein tyrosine phosphatase 4A3)
- PPARGC1A (PPARG coactivator 1 alpha)
- ADAM15 (ADAM metallopeptidase domain 15)
- PLD1 (phospholipase D1)
- CXCR2 (C-X-C motif chemokine receptor 2)
- RRAS2 (RAS related 2)
- TNFRSF1A (TNF receptor superfamily member 1A)
- LYST (lysosomal trafficking regulator)
- TGM2 (transglutaminase 2)
- ATF3 (activating transcription factor 3)
- PAQR3 (progestin and adipoQ receptor family member 3)
- TICAM1 (TIR domain containing adaptor molecule 1)
- NF2 (NF2, moesin-ezrin-radixin like (MERLIN) tumor suppressor)
- S1PR2 (sphingosine-1-phosphate receptor 2)
- IDH2 (isocitrate dehydrogenase (NADP(+)) 2)
- POSTN (periostin)
- MSH2 (mutS homolog 2)
- TPX2 (TPX2 microtubule nucleation factor)
- HPRT1 (hypoxanthine phosphoribosyltransferase 1)
- TP53 (tumor protein p53)
- FZR1 (fizzy and cell division cycle 20 related 1)
- IL1B (interleukin 1 beta)
- LEP (leptin)
- IL5RA (interleukin 5 receptor subunit alpha)
- STAG1 (STAG1 cohesin complex component)
- ATF2 (activating transcription factor 2)
- CYGB (cytoglobin)
- TSC1 (TSC complex subunit 1)
- BUB1B (BUB1 mitotic checkpoint serine/threonine kinase B)
- STAT6 (signal transducer and activator of transcription 6)
- MIR122 (microRNA 122)
- IFNAR1 (interferon alpha and beta receptor subunit 1)
- IL6R (interleukin 6 receptor)
- FOS (Fos proto-oncogene, AP-1 transcription factor subunit)
- RB1 (RB transcriptional corepressor 1)
- DOT1L (DOT1 like histone lysine methyltransferase)
- HIC1 (HIC ZBTB transcriptional repressor 1)
- LATS1 (large tumor suppressor kinase 1)
- MUC1 (mucin 1, cell surface associated)
- PLG (plasminogen)
- TNFRSF10A (TNF receptor superfamily member 10a)
- HMGN1 (high mobility group nucleosome binding domain 1)
- SKIL (SKI like proto-oncogene)
- TOM1L2 (target of myb1 like 2 membrane trafficking protein)
